RP3-486I3.7
Homo sapiens, miEAA, NPInter precursor

microRNAs (3):
hsa-mir-181c, hsa-mir-181d, hsa-mir-421
